Organism: Gallus gallus
Source: miRDB v6.0
Method: targets predicted by MirTarget, scored from 50 to 100; a score above 80 is most likely real

Predicted targets, score 80 to 90 (36):
- ADAMTSL1 (ADAMTS like 1)
- ARL14EP (ADP ribosylation factor like GTPase 14 effector protein)
- BTRC (beta-transducin repeat containing E3 ubiquitin protein ligase)
- DMTF1 (cyclin D binding myb like transcription factor 1)
- ELFN2 (extracellular leucine rich repeat and fibronectin type III domain containing 2)
- GATD3AL2 (putative glutamine amidotransferase like class 1 domain containing 3A-like 2)
- GNPDA2 (glucosamine-6-phosphate deaminase 2)
- GOT1 (glutamic-oxaloacetic transaminase 1)
- IL13RA1 (interleukin 13 receptor subunit alpha 1)
- KLHL6 (kelch like family member 6)
- KRT75L1 (keratin, type II cytoskeletal 75-like 1)
- LOC107052933 (translation initiation factor IF-2-like)
- MARCKS (myristoylated alanine rich protein kinase C substrate)
- MYCBPAP (MYCBP associated protein)
- MYO5C (myosin VC)
- NFASC (neurofascin)
- NFATC1 (nuclear factor of activated T-cells 1)
- PDGFRA (platelet-derived growth factor receptor, alpha polypeptide)
- PDPK1 (3-phosphoinositide dependent protein kinase 1)
- PHF6 (PHD finger protein 6)
- PIGW (phosphatidylinositol glycan anchor biosynthesis class W)
- PKN3 (protein kinase N3)
- PLA2G12B (phospholipase A2 group XIIB)
- PTPRC (protein tyrosine phosphatase, receptor type C)
- RXRA (retinoid X receptor alpha)
- SLC45A4 (solute carrier family 45 member 4)
- SLC51AL (organic solute transporter subunit alpha-like)
- SOX5 (SRY-box 5)
- STON2 (stonin 2)
- STX7 (syntaxin 7)
- TERF2IP (TERF2 interacting protein)
- TFAP2B (transcription factor AP-2 beta)
- TMEM41B (transmembrane protein 41B)
- VCF1 (VCP nuclear cofactor family member 1)
- ZDHHC20 (zinc finger DHHC-type containing 20)
- ZNF148 (zinc finger protein 148)

Predicted targets, score 90 to 100 (12):
CYP51A1 FAM222B HM13 MMP2 NME5 NUMB OTOGL PPP3R1 SOGA1 TMEM135 XKR6 ZNF628

Transcript models since retired from RefSeq, score 80 or more (40):
- XM_015298912
- XM_015298909
- XM_015295490
- XM_015295759
- XM_015290225
- XM_015283290
- XM_015289967
- XM_015280086
- XM_015295498
- XM_015280210
- XM_015282878
- XM_015289820
- XM_015295503
- XM_015298910
- XM_004947155
- XM_015295489
- XM_015288343
- XM_015299183
- XM_015281392
- XM_015295504
- XM_015295758
- XM_015296151
- XM_015298911
- XM_015279565
- XM_015299182
- XM_015298908
- XM_015286513
- XM_015298907
- XM_015288338
- XM_015290204
- XM_015298904
- XM_004938809
- XM_015283295
- XM_015291971
- XM_015295502
- XM_015298905
- XM_015286943
- XM_015288333
- XM_015290218
- XM_015295760

microRNA: gga-miR-6620-5p
